Organism: Sus scrofa
Source: Gene Ontology annotations
Aspect: molecular function
Evidence codes: IBA biological aspect of ancestor; IEA electronic annotation; ISS sequence or structural similarity

Genes annotated directly (4):
- IGFBP3 (insulin like growth factor binding protein 3): enables, IBA; IEA
- IGFBP5 (insulin like growth factor binding protein 5): enables, IBA
- ITGB1 (integrin subunit beta 1): enables, IBA; IEA
- VEGFA (vascular endothelial growth factor A): enables, IEA; ISS

Genes annotated directly: enables, IEA (14):
- CCDC80 (coiled-coil domain containing 80)
- CTSK (cathepsin K)
- CTSL (cathepsin L)
- CTSS (cathepsin S)
- EPHA1 (EPH receptor A1)
- FSTL3 (follistatin like 3)
- ITGAV (integrin subunit alpha V)
- ITGB3 (integrin subunit beta 3)
- LOXL3 (lysyl oxidase like 3)
- LRRC15 (leucine rich repeat containing 15)
- PLEKHA2 (pleckstrin homology domain containing A2)
- SSC5D (scavenger receptor cysteine rich family member with 5 domains)
- THBS1 (thrombospondin 1)
- TNFAIP6 (TNF alpha induced protein 6)

GO term: fibronectin binding
Binding to a fibronectin, a group of related adhesive glycoproteins of high molecular weight found on the surface of animal cells, connective tissue matrices, and in extracellular fluids.
Identifier: GO:0001968
Parent terms: is a protein binding
